Organism: Rattus norvegicus
Source: Rat Genome Database, Mammalian Phenotype annotations

Genes whose perturbation gives this phenotype (1):
- Tbc1d1 (TBC1 domain family member 1): PMID:28808062

Phenotype: increased creatine level
increase in the amount of the amino acid that is found in muscle tissue of vertebrates as phosphocreatine and supplies energy for muscle contraction when metabolized
Identifier: MP:0010061
Synonyms: increased creatin concentration
Parent terms: is a abnormal creatine level
